Hedgehog signaling pathway
Mus musculus, Rat Genome Database Pathway Ontology annotations

The Hedgehog signaling pathway (Hh) plays important roles in vertebrate embryogenesis, particularly in the differentiation of the neural tube, in vasculogenesis and in angiogenesis. Post-embryonically it is believed to play a homeostatic role in the maintenance of stem cells. Alteration of the pathway has been implicated in a number of human cancers.

Identifier: PW:0000122
Parent terms: is a signaling pathway pertinent to development; part of hematopoiesis pathway
Child terms with annotated genes: altered Hedgehog signaling pathway (7)
Evidence codes: IDA direct assay; IEA electronic annotation; IMP mutant phenotype; ISO sequence orthology

Genes annotated directly (26):
- Boc (BOC cell adhesion associated, oncogene regulated): ISO from PID; ISO PMID:20844013
- Btrc (beta-transducin repeat containing protein): IEA from KEGG; ISO PMID:20635334
- Cdon (cell adhesion associated, oncogene regulated): ISO from PID; ISO PMID:20844013
- Dhh (desert hedgehog): IEA from KEGG; ISO from PID; ISO PMID:20716670; 1 more
- Disp1 (dispatched RND transporter family member 1): ISO PMID:20635334
- Gas1 (growth arrest specific 1): IEA from KEGG; ISO from PID; ISO PMID:20844013
- Gli1 (GLI-Kruppel family member GLI1): IEA from KEGG; ISO from PID; ISO PMID:20635334; 1 more
- Gli2 (GLI-Kruppel family member GLI2): IEA from KEGG; ISO from PID; ISO PMID:20635334; 1 more
- Gli3 (GLI-Kruppel family member GLI3): IEA from KEGG; ISO PMID:20635334; ISO PMID:20716670
- Gpc1 (glypican 1): IMP PMID:20231458
- Gpc2 (glypican 2 cerebroglycan): ISO PMID:20231458
- Gpc3 (glypican 3): IMP PMID:20231458
- Gpc4 (glypican 4): IMP PMID:20231458
- Gpc5 (glypican 5): ISO PMID:20231458
- Gpc6 (glypican 6): IMP PMID:20231458
- Gsk3b (glycogen synthase kinase 3 beta): IEA from KEGG; ISO from PID; ISO PMID:20635334
- Hhat (hedgehog acyltransferase): ISO from PID; ISO PMID:20716670
- Hhip (Hedgehog-interacting protein): IEA from KEGG; ISO from PID; ISO PMID:20844013
- Hspg2 (perlecan (heparan sulfate proteoglycan 2)): ISO PMID:21720682
- Ihh (Indian hedgehog): IDA PMID:12082161; IEA from KEGG; ISO from PID; 2 more
- Lrp2 (low density lipoprotein receptor-related protein 2): IEA from KEGG; ISO from PID; ISO PMID:20635334
- Ptch1 (patched 1): IEA from KEGG; ISO from PID; ISO PMID:20635334; 1 more
- Ptch2 (patched 2): IEA from KEGG; ISO from PID; ISO PMID:20635334; 1 more
- Shh (sonic hedgehog signaling molecule): IMP PMID:12417650; IEA from KEGG; ISO from PID; 2 more
- Smo (smoothened, frizzled class receptor): IEA from KEGG; ISO from PID; ISO PMID:20635334; 2 more
- Sufu (SUFU negative regulator of hedgehog signaling): IEA from KEGG; ISO from PID; ISO PMID:20716670

Genes annotated directly: IEA from KEGG (29):
- Wnt10a (WNT family member 10A)
- Zic2 (zinc finger protein of the cerebellum 2)
- Wnt5b (WNT family member 5B)
- Wnt9a (WNT family member 9A)
- Bmp8a (bone morphogenetic protein 8a)
- Wnt9b (WNT family member 9B)
- Wnt4 (WNT family member 4)
- Bmp2 (bone morphogenetic protein 2)
- Bmp6 (bone morphogenetic protein 6)
- Wnt11 (WNT family member 11)
- Wnt2b (wingless-type MMTV integration siteWNT)
- Wnt7a (WNT family member 7A)
- Wnt1 (WNT family member 1)
- Bmp8b (bone morphogenetic protein 8b)
- Wnt6 (WNT family member 6)
- Wnt5a (WNT family member 5A)
- Bmp7 (bone morphogenetic protein 7)
- Wnt8b (WNT family member 8B)
- Wnt7b (WNT family member 7B)
- Wnt3a (WNT family member 3A)
- Wnt2 (WNT family member 2)
- Bmp5 (bone morphogenetic protein 5)
- Bmp4 (bone morphogenetic protein 4)
- Prkx (protein kinase, X-linked)
- Wnt8a (WNT family member 8A)
- Wnt3 (WNT family member 3)
- Wnt16 (WNT family member 16)
- Wnt10b (WNT family member 10B)
- Prkacb (protein kinase, cAMP dependent, catalytic, beta)

Genes annotated directly: IEA from KEGG; ISO from PID (10):
Csnk1a1, Csnk1d, Csnk1e, Csnk1g1, Csnk1g2, Csnk1g3, Fbxw11, Prkaca, Rab23, Stk36

Genes annotated directly: ISO from PID (37):
Akt1 Arrb2 Crebbp Foxa2 Gnai1 Gnai2 Gnai3 Gnao1 Gnaz Gnb1 Gng2 Grk2 Hdac1 Hdac2 Ift172 Ift88 Kif3a Lgals3 Lrpap1 Map2k1 Mtss1 Pias1 Pik3ca Pik3r1 Prkcd
Pthlh Rbbp4 Rbbp7 Sap18 Sap30 Sin3a Sin3b Spop Sspo Stil Tgfb2 Xpo1
